Periostitis
Homo sapiens, DisGeNET, all sources

UMLS: C0031111
Class: Disease or Syndrome

Score 0.1 to 0.3 (1):
- IL1RN (interleukin 1 receptor antagonist)

Score below 0.1, mostly text-mined (5):
DPEP1, TNC, MATN3, TNFRSF11B, MIR152
